# Upper Respiratory Infections

Organism: Homo sapiens
Source: Enrichr library DisGeNET
Set type: genes associated with a disease
Resource: https://www.disgenet.org

Genes (28):
- CD14 (CD14 molecule)
- CRP (C-reactive protein)
- CX3CR1 (C-X3-C motif chemokine receptor 1)
- CXCL8 (C-X-C motif chemokine ligand 8)
- CYP2C19 (cytochrome P450 family 2 subfamily C member 19)
- DEFB1 (defensin beta 1)
- DOCK8 (dedicator of cytokinesis 8)
- FBLN5 (fibulin 5)
- G6PD (glucose-6-phosphate dehydrogenase)
- GPI (glucose-6-phosphate isomerase)
- HAUS8 (HAUS augmin like complex subunit 8)
- HLA-F (major histocompatibility complex, class I, F)
- HMOX1 (heme oxygenase 1)
- IL10 (interleukin 10)
- IL11 (interleukin 11)
- IL17B (interleukin 17B)
- IL1B (interleukin 1 beta)
- IL20 (interleukin 20)
- IL5 (interleukin 5)
- IL6 (interleukin 6)
- LEPR (leptin receptor)
- RPGR (retinitis pigmentosa GTPase regulator)
- RRM1 (ribonucleotide reductase catalytic subunit M1)
- SARS1 (seryl-tRNA synthetase 1)
- SIGLEC1 (sialic acid binding Ig like lectin 1)
- TAS2R38 (taste 2 receptor member 38)
- TRPA1 (transient receptor potential cation channel subfamily A member 1)
- TRPM8 (transient receptor potential cation channel subfamily M member 8)
